Organism: Drosophila melanogaster
Source: FlyEnrichr library GO Biological Process GeneRIF
Set type: genes linked to the term through PubMed papers that mention both

Genes (23):
- Pink1 (PTEN-induced putative kinase 1)
- Smurf (SMAD specific E3 ubiquitin protein ligase)
- Fur1 (Furin 1)
- tim (timeless)
- Mad (Mothers against dpp)
- htt (huntingtin)
- Tak1 (TGF-beta activated kinase 1)
- zen (zerknullt)
- sima (similar)
- y (yellow)
- brk (brinker)
- BEAF-32 (Boundary element-associated factor of 32kD)
- BRWD3 (BRWD3)
- ap (apterous)
- zld (zelda)
- w (white)
- InR (Insulin-like receptor)
- Socs36E (Suppressor of cytokine signaling at 36E)
- Nmnat (Nicotinamide mononucleotide adenylyltransferase)
- slmb (supernumerary limbs)
- aop (anterior open)
- hpo (hippo)
- piwi (P-element induced wimpy testis)

Gene set: negative regulation of translation (GO:0017148)
